Disease: autosomal recessive dyskeratosis congenita 5
Species: Xenopus tropicalis
Database: Alliance of Genome Resources disease annotations
Description: A dyskeratosis congenita that has material basis in an autosomal recessive mutation of the RTEL1 gene on chromosome 20q13.33.
Identifier: DOID:0070022
Synonyms: DKCB5
Parent terms: is a Autosomal Recessive Dyskeratosis Congenita
Evidence codes: IEA electronic annotation

Associated genes (1):
- rtel1 (regulator of telomere elongation helicase 1): implicated via orthology, IEA based on RTEL1 (Hsa)
